Organism: Saccharomyces cerevisiae S288C
Source: Gene Ontology annotations
Aspect: biological process
Evidence codes: IBA biological aspect of ancestor; IDA direct assay; IGI genetic interaction; IMP mutant phenotype

Genes annotated directly (3):
- HEK2 (Hek2p): involved in, IBA
- NAB6 (Nab6p): involved in, IGI with SLT2 (part of cellular response to cell wall damage) PMID:36862555; IMP (part of cellular response to cell wall damage) PMID:36862555
- RMD9 (Rmd9p): involved in, IDA PMID:33876744

GO term: 3'-UTR-mediated mRNA stabilization
An mRNA stabilization process in which one or more RNA-binding proteins associate with the 3'-untranslated region (UTR) of an mRNA.
Identifier: GO:0070935
Synonyms: 3'-untranslated region-mediated mRNA stabilization
Parent terms: is a mRNA stabilization
